Organism: Danio rerio
Source: Gene Ontology annotations
Aspect: cellular component
Evidence codes: IBA biological aspect of ancestor

Genes annotated directly (1):
- bcl3 (BCL3 transcription coactivator): part of, IBA

GO term: Bcl3-Bcl10 complex
A protein complex containing Bcl3 and Bcl10, which forms when Akt1 is activated by TNF-alpha to phosphorylate Bcl10; the Bcl3-Bcl10 complex is translocated to the nucleus.
Identifier: GO:0032996
Parent terms: is a intracellular protein-containing complex
